FZD2
Homo sapiens, Enrichr library BioPlex 2017

Set type: proteins that physically interact with the named protein or belong to its complex
Resource: http://bioplex.hms.harvard.edu/

Genes (11):
- UPK1A (uroplakin 1A)
- TMPRSS12 (transmembrane serine protease 12)
- ADGRG5 (adhesion G protein-coupled receptor G5)
- GPR21 (G protein-coupled receptor 21)
- LAMP1 (lysosome associated membrane protein 1)
- LYPD6 (LY6/PLAUR domain containing 6)
- PTGIR (prostaglandin I2 receptor)
- TMPRSS11B (transmembrane serine protease 11B)
- MPPE1 (metallophosphoesterase 1)
- NRN1 (neuritin 1)
- ENTREP1 (endosomal transmembrane epsin interactor 1)
